Organism: Rattus norvegicus
Source: miEAA, miRBase Seed family mature

microRNAs (1):
- rno-miR-3084a-3p

microRNA set: UCUGCCA
